Regulator: NELFE (negative elongation factor complex member E)
Species: Homo sapiens
Database: RegNetwork

Targets (40):
- ABL1 (ABL proto-oncogene 1, non-receptor tyrosine kinase)
- AIF1L (allograft inflammatory factor 1 like)
- ANKRD30BL (ankyrin repeat domain 30B like)
- BCR (BCR activator of RhoGEF and GTPase)
- CCDC116 (coiled-coil domain containing 116)
- CXCL16 (C-X-C motif chemokine ligand 16)
- FANK1 (fibronectin type III and ankyrin repeat domains 1)
- FBXW4P1 (F-box and WD repeat domain containing 4 pseudogene 1)
- FIBCD1 (fibrinogen C domain containing 1)
- GLTPD2 (glycolipid transfer protein domain containing 2)
- H2AC11 (H2A clustered histone 11)
- H2AC12 (H2A clustered histone 12)
- H4C9 (H4 clustered histone 9)
- HSPA1B (heat shock protein family A (Hsp70) member 1B)
- LZTR1 (leucine zipper like post translational regulator 1)
- MAPK1 (mitogen-activated protein kinase 1)
- NCOR1 (nuclear receptor corepressor 1)
- NELFB (negative elongation factor complex member B)
- NELFE (negative elongation factor complex member E)
- NUP214 (nucleoporin 214)
- PI4KA (phosphatidylinositol 4-kinase alpha)
- PPIL2 (peptidylprolyl isomerase like 2)
- PRAME (PRAME nuclear receptor transcriptional regulator)
- PRAME-AS (PRAME antisense RNA)
- RAB36 (RAB36, member RAS oncogene family)
- ROCK1P1 (Rho associated coiled-coil containing protein kinase 1 pseudogene 1)
- RSPH14 (radial spoke head 14 homolog)
- SDF2L1 (stromal cell derived factor 2 like 1)
- SNAP29 (synaptosome associated protein 29)
- SNHG32 (small nucleolar RNA host gene 32)
- SNORD48 (small nucleolar RNA, C/D box 48)
- SNORD52 (small nucleolar RNA, C/D box 52)
- THAP7 (THAP domain containing 7)
- THAP7-AS1 (THAP7 antisense RNA 1)
- TM4SF5 (transmembrane 4 L six family member 5)
- VAMP3 (vesicle associated membrane protein 3)
- YDJC (YdjC chitooligosaccharide deacetylase homolog)
- ZNF280A (zinc finger protein 280A)
- ZNF595 (zinc finger protein 595)
- ZNF718 (zinc finger protein 718)
